Organism: Homo sapiens
Source: miEAA, miRTarBase mature

microRNAs (47):
- hsa-miR-106a-3p
- hsa-miR-106a-5p
- hsa-miR-106b-5p
- hsa-miR-130a-3p
- hsa-miR-130b-3p
- hsa-miR-17-5p
- hsa-miR-18a-5p
- hsa-miR-20a-5p
- hsa-miR-20b-5p
- hsa-miR-221-3p
- hsa-miR-24-3p
- hsa-miR-296-3p
- hsa-miR-301a-3p
- hsa-miR-301b-3p
- hsa-miR-324-3p
- hsa-miR-3666
- hsa-miR-4295
- hsa-miR-4486
- hsa-miR-450a-1-3p
- hsa-miR-454-3p
- hsa-miR-4649-5p
- hsa-miR-4793-3p
- hsa-miR-488-3p
- hsa-miR-508-5p
- hsa-miR-510-3p
- hsa-miR-519a-3p
- hsa-miR-519b-3p
- hsa-miR-519c-3p
- hsa-miR-519d-3p
- hsa-miR-526b-3p
- hsa-miR-5681a
- hsa-miR-615-3p
- hsa-miR-651-3p
- hsa-miR-6512-3p
- hsa-miR-653-5p
- hsa-miR-661
- hsa-miR-6716-5p
- hsa-miR-6720-5p
- hsa-miR-6729-5p
- hsa-miR-6730-5p
- hsa-miR-6849-3p
- hsa-miR-766-3p
- hsa-miR-769-3p
- hsa-miR-7703
- hsa-miR-877-5p
- hsa-miR-93-5p
- hsa-miR-939-3p

microRNA set: UBC
